Organism: Dictyostelium discoideum
Source: Gene Ontology annotations
Aspect: biological process
Evidence codes: IBA biological aspect of ancestor; IEA electronic annotation

Genes annotated directly (2):
- DDB_G0276805 (hypothetical protein): involved in, IEA; IBA
- mtaA (XMAP215 family protein): involved in, IEA; IBA

GO term: establishment or maintenance of microtubule cytoskeleton polarity
Any cellular process that results in the specification, formation or maintenance of polarized microtubule-based cytoskeletal structures.
Identifier: GO:0030951
Parent terms: is a microtubule cytoskeleton organization; is a establishment or maintenance of cytoskeleton polarity
